Organism: Homo sapiens
Source: GTRD 20.06
Method: at least one ChIP-seq meta-cluster of the factor in the promoter, -1000 to +100 bp from the transcription start site

Bound genes (1095):
A2M, ABCA5, ABCA9, ABCB1, ABCC3, ABHD13, ABHD4, AC004069.1, AC004837.2, AC006449.6, AC006960.3, AC007494.2, AC007619.1, AC007906.1, AC008507.2, AC008574.1, AC008738.1, AC009126.1, AC009248.2, AC010976.1, AC016994.1, AC018410.2, AC019080.5, AC023510.2, AC025430.1,
AC025521.1, AC026585.1, AC026782.1, AC027277.1, AC027688.2, AC068205.1, AC073626.1, AC079801.1, AC084781.2, AC091182.2, AC092078.1, AC092567.1, AC092590.1, AC092839.2, AC093763.1, AC107463.1, AC114401.1, AC116667.1, AC124312.5, AC133106.1, AC243972.1, ACACB, ACAT2, ACIN1, ACKR4,
ACOT13, ACSM3, ACTG1P22, ADAM18, ADAT2, ADGRF5, ADGRG6, ADSS2, AGL, AGPS-DT, AGXT2, AHSA2P, AKAP5, AKR1E2, AL008638.3, AL024474.2, AL031674.1, AL031687.1, AL031848.1, AL049777.1, AL049835.1, AL049874.3, AL079343.1, AL109923.1, AL121652.1,
AL121782.1, AL121790.2, AL133304.1, AL133372.3, AL135905.1, AL136038.2, AL137003.2, AL137798.1, AL138733.2, AL158834.2, AL161421.1, AL162400.1, AL353796.1, AL360089.1, AL365356.4, AL662791.1, ALG8, AMBP, ANGEL2, ANGPTL4, ANKHD1, ANKRD17, ANKRD44, ANKRD66, AP002478.2,
AP002802.1, AP002993.1, AP3S1, AP4E1, APOH, ARHGAP24, ARHGAP26, ARHGAP5, ARHGDIA, ARID5B, ARSG, ASB5, ASPH, ATAD2, ATG12, ATP13A3, ATP5MGP3, ATP6V1G2, ATP6V1G2-DDX39B, ATP6V1H, ATR, ATRAID, ATXN2, AZIN1, B3GALT1-AS1,
BABAM2, BAZ1A, BAZ2B, BCAS1, BCAS3, BCL2L2, BCL2L2-PABPN1, BFSP1, BIN2P2, BLCAP, BPHL, BPTF, BRCA1, BRCA2, BRD7, BRK1P2, BTN3A1, BX284668.6, C11orf98, C12orf42, C2orf92, C6, C6orf132, CAB39L, CACNA1A,
CACNA1I, CALR3, CANX, CAP2, CARD6, CARHSP1, CCDC150, CCDC28A-AS1, CCDC34, CCDC68, CCDC88A, CCND3, CCNG1, CCNG2, CCNL1, CCNT2, CCP110, CCR10, CD44, CDC42BPA, CDCA2, CDH8, CDK5RAP2, CENPC, CENPK,
CEP112, CEP170, CEP76, CEP83, CFAP54, CFLAR, CHD1L, CHEK1, CHGB, CHODL, CHORDC1, CHTF8, CIDEB, CKS1B, CLASP1, CLASP2, CLEC14A, CLIC1, CLLU1-AS1, CLOCK, CLSPN, CLTC, CLUL1, CNOT4, CNOT7,
CNTD1, CNTLN, CNTNAP1, CNTNAP4, COL21A1, COX6CP8, CPS1-IT1, CREB3L2, CRKL, CRYGGP, CRYM, CRYZL1, CSE1L, CSKMT, CSN2, CSNK2A1, CSRNP3, CTAGE14P, CTNNB1, CTNND1, CUTC, CXCL13, CYLD, CYP1B1-AS1, CYP27A1,
CYP3A43, DAP-DT, DARS2, DBF4P2, DBF4P3, DBIL5P2, DCAF17, DCN, DCPH1, DDX42, DDX46, DEK, DEMA1, DENND4A, DERA, DHRS2, DIABLO, DICER1, DLL1, DLX2, DMXL1, DNAH6, DOCK7, DPY19L4P1, DRD3,
DSG1, DSTN, DTNB, DTNBP1, DTYMK, DUSP22, DYNC1I2, DYNC1LI1, DYNC1LI2, EFHC1, EGLN3, EHBP1, EIF4B, EMB, EML4, ENSG00000004866, ENSG00000115239, ENSG00000151327, ENSG00000171714, ENSG00000175730, ENSG00000179362, ENSG00000181222, ENSG00000183929, ENSG00000186184, ENSG00000187172,
ENSG00000196605, ENSG00000197882, ENSG00000203709, ENSG00000206120, ENSG00000213126, ENSG00000213178, ENSG00000213328, ENSG00000215586, ENSG00000219262, ENSG00000220076, ENSG00000221711, ENSG00000223519, ENSG00000223777, ENSG00000224323, ENSG00000224352, ENSG00000225209, ENSG00000225594, ENSG00000225671, ENSG00000226420, ENSG00000226553, ENSG00000226595, ENSG00000226604, ENSG00000227034, ENSG00000227179, ENSG00000227243,
ENSG00000228340, ENSG00000228415, ENSG00000229287, ENSG00000230021, ENSG00000230154, ENSG00000231822, ENSG00000232465, ENSG00000232505, ENSG00000233396, ENSG00000233766, ENSG00000234896, ENSG00000234931, ENSG00000235008, ENSG00000235050, ENSG00000235586, ENSG00000235943, ENSG00000236090, ENSG00000236107, ENSG00000236182, ENSG00000236388, ENSG00000237298, ENSG00000237428, ENSG00000237617, ENSG00000237637, ENSG00000237844,
ENSG00000238018, ENSG00000245958, ENSG00000248543, ENSG00000248585, ENSG00000249307, ENSG00000249362, ENSG00000249942, ENSG00000250076, ENSG00000250599, ENSG00000250658, ENSG00000251609, ENSG00000252050, ENSG00000252569, ENSG00000253273, ENSG00000253320, ENSG00000254054, ENSG00000254134, ENSG00000255403, ENSG00000255432, ENSG00000256385, ENSG00000256482, ENSG00000257179, ENSG00000257488, ENSG00000257720, ENSG00000258186,
ENSG00000258205, ENSG00000258806, ENSG00000258901, ENSG00000259060, ENSG00000259363, ENSG00000260213, ENSG00000260905, ENSG00000261458, ENSG00000263096, ENSG00000263963, ENSG00000265303, ENSG00000265472, ENSG00000266076, ENSG00000266079, ENSG00000266473, ENSG00000266501, ENSG00000267624, ENSG00000269032, ENSG00000270354, ENSG00000270437, ENSG00000271350, ENSG00000271889, ENSG00000272081, ENSG00000272250, ENSG00000274414,
ENSG00000274819, ENSG00000275772, ENSG00000276156, ENSG00000276923, ENSG00000277306, ENSG00000277544, ENSG00000277967, ENSG00000278745, ENSG00000278985, ENSG00000279024, ENSG00000279165, ENSG00000279302, ENSG00000279390, ENSG00000279576, ENSG00000279644, ENSG00000279749, ENSG00000280057, ENSG00000280227, ENSG00000280306, ENSG00000281192, ENSG00000283228, ENSG00000283485, ENSG00000283553, EPB41L2, EPC2,
EPPIN, ERCC6L2, ERI2, ERICH3, ERMARD, ESPN, ETAA1, ETV1, EVI5, EWSR1, EXOC4, EXOSC3, EYS, FA2H, FAM117A, FAM120B, FAM133EP, FAM184A, FAM230J, FAP, FARP2, FAT3, FBF1, FBXO33, FBXO4,
FBXO9, FCHO2, FDFT1, FGF14, FGFBP3, FIBCD1, FKTN, FLACC1, FMC1, FMC1-LUC7L2, FMO5, FN1, FOXA1, FOXG1, FRMD6, FSIP2, FST, FTO, G2E3, GAD1, GARS1P1, GAS2, GAS5, GATA5, GCFC2,
GCN1, GEMIN2, GIRGL, GLG1, GLYAT, GNG4, GNL2, GNPAT, GOLGA4, GORASP2, GPATCH8, GPC5, GPER1, GPHN, GPM6A, GPR75-ASB3, GPRC5D-AS1, GPS2, GRIP1, GS1-204I12.4, GSDMA, GSPT1, GTF2A1, GTF2A1-AS1, GTF2I,
H3C9P, H4C2, HCG15, HCG22, HDIP1, HEATR5A, HEATR6, HECTD1, HECTD2, HELZ, HERPUD1, HIBCH, HIP1R, HISLA, HMGCS1P1, HNRNPA1, HNRNPA3, HNRNPA3P17, HNRNPC, HNRNPLL, HOMEZ, HSBP1L1, HSD52, ICA1L, IDH1,
IDNK, IFI44L, IFT80, IGHV3-38, IL18R1, IL33R, INTS9, IQUB, IRAG2, ITCH, ITFG1, ITGA4, ITGB6, ITPR2, ITSN2, JAM2, KBTBD2, KBTBD6, KCNK1, KCNMB3, KCTD20, KDM2B, KDM3A, KDM7A, KHDRBS2-OT1,
KIAA0319L, KIAA1328P1, KIF15, KLF9, KLHL31, KLRF1, KLRG1, KMO, KRT19P6, KRT223P, KRT8P43, KRTAP1-3, KRTAP19-8, KRTAP7-1, L3MBTL3, LATS1, LHX8, LIFR, LIMS2, LINC00310, LINC00540, LINC00607, LINC00641, LINC00836, LINC00929,
LINC00972, LINC01089, LINC01932, LINC02032, LINC02265, LINC02458, LINC02612, LINC02815, LINC03199, LITATS1, LMAN1, LOC100286962, LOC100419960, LOC100421651, LOC100422334, LOC101928253, LOC101928565, LOC101929053, LOC102723305, LOC105371129, LOC105373346, LOC105375523, LOC105375753, LOC105378305, LOC107987282,
LOC124900426, LOC124900439, LOC124900553, LOC124903099, LOC124906339, LOC347097, LOC643348, LOC644456, LOC729732, LPCAT2, LPIN1, LRBA, LRP10, LRP1B, LRP3, LRPPRC, LRRC59, LRRK2, LRRTM4, LTBP1, LUC7L3, LUZP6, LYRM4, M1AP, M6PR,
MAGEF1, MALAT1, MAN1A1, MANF, MAP2, MAP2K6, MAP3K5-AS1, MAP9, MARCHF7, MBD5, MCEE, MDM2, MDM4, MED28P3, MED6, Metazoa_SRP, METTL23, METTL8, MFSD11, MIA2, MICU2, MINAR1, MIPOL1, MIR100HG, MIR1291,
MIR1302-3, MIR1972-1, MIR3156-1, MIR340, MIR3938, MIR3974, MIR4295, MIR4307, MIR4424, MIR4477A, MIR449C, MIR4734, MIR4804, MIR548E, MIR6812, MIR99AHG, MIRLET7A1HG, MIRLET7F1, MKRN1, MLLT10, MLXIPL, MNAT1, MORF4L2, MPZL3, MROH2A,
MSH2, MT-CO2, MT-CYB, MT-ND3, MT-ND4, MT-ND4L, MT-ND5, MT-ND6, MT-RNR1, MT-TA, MT-TC, MT-TD, MT-TE, MT-TF, MT-TL2, MT-TN, MT-TR, MT-TT, MT-TY, MTA3, MTCO1P17, MTCO3P12, MTCO3P47, MTFR1, MTIF2,
MTND2P23, MTND3P10, MTND4LP14, MTND4P25, MTND4P26, MTND5P11, MTND5P12, MTND6P4, MTREX, MTRF1L, MTRR, MYOM2, N4BP2L2, NAA20, NARF, NARF-AS2, NBAS, NBPF1, NCOA3, NDUFA5, NDUFAF5, NDUFAF7, NDUFV2, NEAT1, NEXN,
NEXN-AS1, NF1P6, NFATC4, NFE2L2, NFKBIL1, NGDN, NIBAN1, NIF3L1, NKTR, NLN, NOL11, NOP58, NOVA1, NOVA1-DT, NOX5, NPHP3, NPIPB2, NPL, NSFL1C, NSMCE1, NSMCE2, NUP214, NUP98, NUSAP1, NXPH1,
OCIAD1-AS1, OPRL1, OR1L4, OR2AP1, OR2T4, OR4F15, OR4F6, OR4K15, OR4K2, OR4K5, OR5AP2, OR7H1P, OSBPL9, OXA1L, OXA1L-DT, PAAF1, PACRGL, PAIP1, PALMD, PAPPA, PARD3B, PARN, PARP2, PAXBP1, PCBP1-AS1,
PCDH9-AS1, PCGF1, PCSK2, PDCD10, PDE3B, PDE4B, PDE5A, PDS5B, PDZD2, PHACTR2, PHGDH, PIKFYVE, PIRAT1, PITPNM1, PKN2, PLA1A, PLA2R1, PLK4, PLN, PLPBP, PLPP3, PNPLA1, POLE4, POLN, POLR3E,
POP5, POPDC1-AS1, PPFIBP1, PPIEL, PPIGP1, PPIL3, PPP1R21, PPP3R1, PREB, PRKCH, PRKD3, PRKG1, PRL, PRMT7, PROCR, PRP4K, PRR11, PRR11P1, PRRX1, PSMB5, PSMD1, PSMD14, PTHLH, PTP4A1, PTPN9,
PTPRK, R3HDM1, RAD18, RAD50, RAD51B, RALGAPA1, RANBP17, RAP1B, RAPGEF2, RBBP9, RBM26, RBM39, RBMS1, REPS1, REV1, RFX3, RHOBTB3, RICTOR, RIOK3, RMDN2, RMP64, RN7SKP117, RN7SKP64, RN7SKP83, RN7SL162P,
RN7SL269P, RN7SL283P, RN7SL510P, RN7SL577P, RN7SL638P, RN7SL700P, RNA5SP145, RNA5SP177, RNA5SP483, RNA5SP49, RNA5SP73, RNA5SP92, RNA5SP98, RNASE11, RNF103, RNF212B, RNF220, RNU1-101P, RNU1-109P, RNU1-131P, RNU1-139P, RNU2-45P, RNU4-75P, RNU4-84P, RNU6-1136P,
RNU6-1277P, RNU6-374P, RNU6-445P, RNU6-541P, RNU6-636P, RNU6-651P, RNU6-663P, RNU6-75P, RNU6-784P, RNU6-812P, RNU6-827P, RNU7-133P, RNU7-196P, RNY1P10, ROBO3, ROCK2, RPGRIP1, RPL21P26, RPL21P5, RPL21P62, RPL23AP36, RPL23AP70, RPL23AP79, RPL31P28, RPL31P30,
RPL36AP38, RPL41, RPL7AP74, RPP30, RPS17P7, RPS2P48, RPS3AP11, RPS3AP7, RPS8P6, RSF1, RSPH14, RUFY3, RYK, SAP130, SC5D, SCFD1, SCN1A, SCN2A, SCN3A, SCPPPQ1, SEC63P1, SELENOI, SEPHS1P6, SEPTIN1, SESN1,
SESTD1, SETD5, SETDB1, SF3A3P1, SF3B1, SGCA, SGIP1, SGO2, SHC1, SIRT5, SKA3, SKAP1-AS2, SKIC3, SLC10A5P1, SLC16A3, SLC17A1, SLC22A10, SLC25A13, SLC25A27, SLC25A32, SLC25A36, SLC25A46, SLC27A1, SLC35F5, SLC38A10,
SLC5A6, SLC7A7, SLU7, SMG1P3, SMIM14, SMIM14-DT, SMIM15P2, SNAP25-AS1, SNORA2C, SNORA57, SNORD117, SNORD11B, SNORD12, SNORD12B, SNORD22, SNORD77B, SNX29, SNX5, SOD2, SPAG16, SPAG9, SPART, SPDYA, SPECC1L, SPO11,
SPTLC1P1, SRBD1, SRP54, SRP68, SSB, ST3GAL3-AS1, STAM2, STAMBP, STARD3NL, STAT4-AS1, STAU1, STIL, STK33, STK38, STPG4, STRN, SUMO4, SUPT20H, SYF2P1, SYNE1, SYNRG, SYT17, TAF11, TAF5, TAF8,
TAPT1, TASOR2, TC2N, TDRD15, TEX14, TEX41, TFB1M, THAP12P5, TIA1, TIAL1, TINAG, TK2, TM7SF3, TMBIM6, TMC4, TMEM123, TMEM14B, TMEM237, TMPRSS11GP, TMPRSS15, TNPO1, TNPO2, TOX4, TP53RK, TRAF3IP2,
TRAPPC12, TRAV10, TRAV22, TRAV25, TRAV3, TRAV32, TRAV38-2DV8, TRAV8-4, TRDN, TRIB3, TRIM25, TRIM37, TRPC4AP, TRPS1, TSGA10, TSHZ2, TTC21B, TTC29, TTC6, TTL, TTLL4, TUBAP13, TUBD1, TUBE1, TUSC3,
TUT7, TXNDC16, TXNDC9, UACA, UBA5, UBE2E3, UBE2W, UBE3C, UBQLN1, UGGT2, UNC50, UNC80, UNK, UQCC1, UQCRB, USF3, USP3, USP3-AS1, USP32, USP34, USP37, USP53, USP8, UTP4, UTRN,
VIRMA, VN1R57P, VPS13C, VPS13D, VPS26CP1, VPS29, VPS50, VPS52, WAC, WDPCP, WDR35, WDR43, WDR54, WDR59, WEE1, WRN, WTAP, WWP1, XPO6, XRN1, YAF2, YTHDC2, YWHAB, Y_RNA, ZBTB4,
ZC3H12A, ZC3H6, ZC3H7A, ZC3H8, ZCCHC4, ZFHX3, ZFYVE1, ZFYVE16, ZMIZ1-AS1, ZMYND11, ZNF133, ZNF184, ZNF385B, ZNF512B, ZNF638, ZNF680, ZNF736P6Y, ZNF90, ZRANB3, ZSCAN32

Factor: SRSF9 (serine and arginine rich splicing factor 9)
